microRNA set: CTD-2195M18.1
Species: Homo sapiens
Database: miEAA, NPInter mature

microRNAs (5):
- hsa-miR-1249-3p
- hsa-miR-205-5p
- hsa-miR-491-3p
- hsa-miR-330-3p
- hsa-miR-193b-3p
